# response to inorganic substance (GO:0010035)

Organism: Mus musculus
Source: miEAA, GO Annotations indirect mature

microRNAs (45):
- mmu-miR-10a-3p
- mmu-miR-1192
- mmu-miR-1195
- mmu-miR-1199-5p
- mmu-miR-129-1-3p
- mmu-miR-129-2-3p
- mmu-miR-129-5p
- mmu-miR-132-3p
- mmu-miR-134-5p
- mmu-miR-136-5p
- mmu-miR-138-5p
- mmu-miR-145a-5p
- mmu-miR-155-5p
- mmu-miR-181a-5p
- mmu-miR-223-3p
- mmu-miR-27a-5p
- mmu-miR-3064-5p
- mmu-miR-3085-3p
- mmu-miR-3087-3p
- mmu-miR-3089-5p
- mmu-miR-335-3p
- mmu-miR-340-5p
- mmu-miR-34c-5p
- mmu-miR-362-5p
- mmu-miR-380-3p
- mmu-miR-425-5p
- mmu-miR-466d-5p
- mmu-miR-466f-3p
- mmu-miR-466h-3p
- mmu-miR-466i-5p
- mmu-miR-466k
- mmu-miR-466l-5p
- mmu-miR-466q
- mmu-miR-467f
- mmu-miR-495-3p
- mmu-miR-5098
- mmu-miR-5101
- mmu-miR-547-3p
- mmu-miR-669c-3p
- mmu-miR-690
- mmu-miR-709
- mmu-miR-758-3p
- mmu-miR-7a-5p
- mmu-miR-7b-5p
- mmu-miR-9-5p
